# mRNA export from nucleus

Organism: Danio rerio
Source: ZFIN single-gene phenotypes, by affected structure or process
Aspect: biological process

The directed movement of mRNA from the nucleus to the cytoplasm.

Genes whose perturbation gives this phenotype (1):
- nup107 (nucleoporin 107): (disrupted) nup107<tsu068Gt/tsu068Gt> (AB) ZDB-PUB-120927-15

Further genes annotated to more specific terms (1):
gle1

Identifier: GO:0006406
Synonyms: mRNA export from cell nucleus; mRNA export out of nucleus; mRNA transport from nucleus to cytoplasm; mRNA-nucleus export
Parent terms: is a RNA export from nucleus; is a mRNA transport; part of gene expression
Child terms with annotated genes: poly(A)+ mRNA export from nucleus (1)
